# Ctcfl (CCCTC-binding factor like) (part 1 of 4)

Organism: Mus musculus
Source: UniBind robust binding sites
Method: ChIP-seq peaks with a well-placed motif match, within 1000 bases of a transcription start site; from most of the collection's experiments

Genes with a site, most supported first (12021):
Cspp1, Slco5a1, Tram1, Rdh10, Prim2, 1700001G17Rik, Lman2l, Ankrd39, Sema4c, Eif5b, Txndc9, Bivm, Nemp2, Mars2, Kctd18, Mettl21a, Gm28982, Idh1, Mreg, Ttll4, Cnppd1, Retreg2, Epha4, Gm28386, Irs1,
Cab39, Psmd1, Hjurp, Otos, Dusp28, Ing5, Phlpp1, Gm20753, Ddx18, Lgr6, Ipo9, Inava, Cdc73, Uchl5, Ro60, Gm29170, Tpr, Odr4, Tor1aip1, Tor1aip2, Fam163a, Mrps14, Vamp4, Kifap3, Mpc2,
Dcaf6, Uap1, Gm37748, Ndufs2, Dedd, Igsf9, Tagln2, Fmn2, Fh1, Gm38293, Trp53bp2, ENSMUSG00000073482, ENSMUSG00000102234, Ints7, Dtl, Slc30a1, 1700034H15Rik, Kcnh1, Utp25, Plxna2, A330023F24Rik, Gm16897, Cr1l, Mthfd1l, Akap12,
Ust, Fbxo30, ENSMUSG00000097007, Cited2, Reps1, Nhsl1, Hebp2, Map3k5, Wasf1, Bend3, Prep, Grik2, Gm48123, Nus1, Asf1a, Mcm9, Pkib, Ccdc138, Sh3rf3, ENSMUSG00000055958, P4ha1, ENSMUSG00000045391, Gnaz, Wdr18, Adamtsl5,
Lmnb2, Gadd45b, Gm16104, Fbxo7, ENSMUSG00000097692, Gnptab, Fgd6, Vezt, Gm49628, Ccdc59, Mettl25, Nav3, Thap2, Zfc3h1, Lemd3, Wif1, Srgap1, B4galnt1, Zbtb39, Ankrd52, ENSMUSG00000088393, Nabp2, Esyt1, Gm29585, Pym1,
Dnajc14, Patz1, Limk2, Selenom, Slc35e4, Mtfp1, Sf3a1, Ccdc157, Gas2l1, Tmed4, Zpbp, Spred2, Slc1a4, Ccdc88a, Eml6, Rars1, Lsm11, Mapk9, Tbc1d9b, Hnrnph1, Clk4, Msantd5l, Shroom1, Gm74490, Nt5m,
Rai1, Alkbh5, Specc1, Lrrc75a, Mmgt2, Pik3r5, Rpl26, Wrap53, Hic1, Crk, Rflnb, Tlcd3a, Dbil5, Gemin4, Git1, Dhrs13, Dhrs13os, Traf4, Rpl23a, ENSMUSG00000065676, Bltp2, Lyrm9, Ksr1, Cdk5r1, Rffl,
Nle1, Pex12, Taf15, Lhx1, Mrm1, Coil, Rsad1, Lrrc59, Col1a1, Slc35b1, Gm29477, Spop, ENSMUSG00000078706, Cdk5rap3, D030028A08Rik, Arhgap23, Srcin1, Mien1, Gm12359, Casc3, Wipf2, Jup, P3h4, Klhl11, Dnajc7,
Nkiras2, Ramp2, Rnd2, Dhx8, Fam171a2, Gm11627, Crhr1, Kansl1, LOC115487808, Bptf, Nol11, Helz, Rgs9, Amz2, Fam20a, Cdc42ep4, Rab37, Nt5c, Tsen54, Caskin2, H3f3b, Mrpl38, Cdk3, Mgat5b, Socs3,
Gaa, Mir1932, Faap100, Arhgdia, ENSMUSG00000102881, Sirt7, Mir6936, ENSMUSG00000053613, Rab10os, Dtnb, Ncoa1, Rdh14, Mycn, Trib2, ENSMUSG00000097580, Gm49326, Adam17, Gm49586, Rrm2, Ccdc71l, Mis18bp1, Frmd6, ENSMUSG00000113900, Atp6v1d, Eif2s1,
Susd6, Gm47941, Srsf5, ENSMUSG00000112880, Ltbp2, Zc3h14, Atxn3, Itpk1, Ddx24, Eml1, Degs2, Gm15996, Mir6939, Btbd6, Wdr37, Gm48374, Elmo1, Gm15908, Sirt5, Nol7, Ranbp9, Fam120a, Nxnl2, Ror2, Ddx41,
ENSMUSG00000114633, Cdk20, ENSMUSG00000113696, ENSMUSG00000093587, Gpr150, Mctp1, Wdr41, Pde8b, Enc1, Fcho2, Ccdc125, Slc30a5, Depdc1b, ENSMUSG00000090358, Mcidas, Nnt, ENSMUSG00000116207, Tmem267, 3110070M22Rik, Kctd6, Top2b, Ap3m1, Adk, Kat6b, Gm32307,
ENSMUSG00000115523, Gm49032, Ero1a, Fbxo34, Tmem260, Chd8, Gm43766, Slc7a7, Dhrs4, Mdp1, Rabggta, Mtmr6, Wdfy2, Mir8098, Med4, Cnmd, Mir17hg, Farp1, Oxct1, ENSMUSG00000087221, Prkaa1, Gdnf, Wdr70, Ank, Trio,
Matn2, ENSMUSG00000115811, Ncald, Ubr5, Gm49312, Deptor, Gm9920, Mtss1, Asap1, St3gal1, 4933427E11Rik, Jrk, Ly6k, Top1mt, Naprt, Plec, Fbxl6, Slc52a2, Arhgap39, Zfp647, Nptxr, Syngr1, Tab1, Ndufa6, Rrp7a,
Cyb5r3, Gm49463, Pnpla3, Mir6392, Wnt7b, Dennd6b, Sco2, Shank3, Gm18685, Prickle1, Slc48a1, Tmem106c, Cacnb3, Arf3, Prpf40b, Fmnl3, Cox14, Gm16537, Letmd1, ENSMUSG00000097827, Csrnp2, Slc4a8, Scn8a, AU021063, Atg101,
Slc61a1, Aaas, Gm36246, Zfp385a, ENSMUSG00000005983, Ift38, ENSMUSG00000103481, Tfap4, Socs1, Zc3h7a, Dnm1l, Sdf2l1, Med15, Klhl24, Dvl3, Gm16618, Clcn2, Eif4a2, Tmem44, Pigz, Gm49731, Senp5, Tfrc, Rubcn, Fyttd1,
Cd47, Alcam, Zbtb11, ENSMUSG00000102101, Nrip1, Mrpl39, Hunk, Paxbp1, 4931406G06Rik, Scaf8, Gm21926, Synj2, Pde10a, Abca3, Abca17, Mlst8, Ndufb10, Cacna1h, Ciao3, Pgap6, Fam234a, Dusp1, Atp6v0e, Kifc5b, Rnf8,
ENSMUSG00000098374, ENSMUSG00000117376, Mdga1, Wiz, Ptchd4, Rcan2, Vegfa, Tfeb, Satb1, ENSMUSG00000103753, Kcnh8, Gm27217, Sh3gl1, Fem1a, Nrtn, Vapa, Rab12, Ptprm, Myl12b, Lpin2, Clip4, Ehd3, Fam98a, Gm18649, Prepl,
Camkmt, Kcnk12, Foxn2, Nrxn1, Bambi, Svil, Epc1, Mir1893, Gm28529, Ccny, Esco1, Rmc1, Npc1, Ttc39c, Gm50063, B4galt6, Ammecr1l, Nrep, Gm10549, Epb41l4aos, Gm23639, Epb41l4a, Kdm3b, Egr1, Pura,
Diaph1, Arhgap26, Tcerg1, Phax, Aldh7a1, Ndst1, Ccbe1, Gm15958, Gnal, Ptpn2, Elac1, Mbd1, Ark2n, ENSMUSG00000056682, 4930445N18Rik, ENSMUSG00000024869, Gm16312, Nudt8, 4833408A19Rik, Ankrd13d, Grk2, Klc2, ENSMUSG00000117710, Sf3b2, Gm50203,
Mus81, Snx32, Ap5b1, Tm7sf2, Arl2, Ehd1, Gm14963, Fkbp2, Spindoc, ENSMUSG00000099923, Slc3a2, Tmem179b, Bscl2, Fads3, Fads2, Fads1, Dagla, Lrrc10b, Tmem138, Cyb561a3, Ddb1, Tkfc, D030056L22Rik, Gda, Apba1,
Dmrt3, Jak2, Minpp1, Gm54639, Hhex, Gm38345, Noc3l, R3hcc1l, Dnmbp, Kazald1, Kcnip2, Sufu, Nt5c2, Ina, Sh3pxd2a, Sfr1, ENSMUSG00000092966, Itprip, Mxi1, Pdcd4, Tcf7l2, Grk5, Nmt2, Pfkfb3, Cacnb2,
ENSMUSG00000075525, Gm13344, Abi1, Man1b1, Abca2, C8g, Tmem141, Nacc2, Inpp5e, Egfl7, Gm20532, Snhg7os, Mrps2, Ralgds, Rapgef1, Gle1, Pkn3, Tor1b, Ass1, Dnm1, Ciz1, Ptges2, St6galnac4, Tor2a, Cntrl,
Olfml2a, Rnd3, Acvr1, Upp2, Pkp4, Ccdc148, Mettl5, ENSMUSG00000085735, Gorasp2, Gm26558, Rbm45, Zc3h15, Med19, Tmx2, Gm28635, Slc43a1, Mtch2, Celf1, Creb3l1, ENSMUSG00000087018, Ext2, Accs, Traf6, Prr5l, Hipk3,
Bdnf, Vps18, Chp1, Exd1, Tubgcp4, Zscan29, Mrps26, 4930473A02Rik, Ap5s1, Prokr2, Ism1, ENSMUSG00000085071, Dtd1, Cst3, Nsfl1c, Srxn1, H13, Bcl2l1, Zfp341, ENSMUSG00000097602, Dlgap4, 4930405A21Rik, Rab5if, 5430405H02Rik, Rbl1,
Src, Vstm2l, Snhg17, Ralgapb, Ttpal, Rbpjl, Ctsa, Neurl2, Ocstamp, Trp53rkb, Snai1, Cebpb, Ripor3, Gm14236, Gm52960, Adnp, Zfp64, Mc3r, Mrgbp, Uckl1, Fabp5, E2f5, ENSMUSG00000048106, Zfp639, Anxa5,
1810062G17Rik, Mir7009, Intu, Mfsd8, Abhd18, Gm2011, 6430590A07Rik, Ndufc1, Rab33b, Gm38160, Setd7, Exosc8, Alg5, Miso1, Trim59, Tlr2, Tmem131l, Mnd1, Ntrk1, Mir3093, Gm3764, Gm37584, Ubqln4, Hcn3, Muc1,
Krtcap2, Trim46, Il6ra, Gm42809, Dennd4b, Slc27a3, Snapin, ENSMUSG00000105819, Lysmd1, Scnm1, Gabpb2, Gm16740, Prune1, Rprd2, H4c14, Gm38227, Atp1a1, Slc22a15, Rhoc, Cyb561d1, ENSMUSG00000088185, Rwdd3, F3, Gm43823, Gclm,
Pde5a, Synpo2, Sec24b, Cyp2u1, ENSMUSG00000097761, Sh3glb1, 2410004B18Rik, Gm24016, Rps20, Asph, ENSMUSG00000092724, Tmem67, Ndufaf4, Rpp25l, Galt, Vcp, Pigo, Stoml2, Atp8b5, Rusc2, Dcaf10, ENSMUSG00000087383, Zfp462, Epb41l4b, ENSMUSG00000085654,
E130308A19Rik, Ak4, Oma1, Dab1, Zfyve9, Efcab14, Tspan1, ENSMUSG00000082592, Prdx1, Ccdc163, Mmachc, Zswim5, Foxo6, Smap2, Mycl, Akirin1, Meaf6, Gm12932, Adprs, Ythdf2, ENSMUSG00000077323, Gm28872, Phactr4, Xkr8, Rps6ka1,
Pdik1l, Pafah2, Kdm1a, Ldlrad2, Alpl, Crocc, Necap2, Fbxo42, Vps13d, Pik3cd, Camta1, Dnajc11, Smim1, Slc35e2, Aurkaip1, Dvl1, Fam133b, Gm43017, Pex1, Rbm48, Cdk14, Steap1, Phtf2, Tmem60, 5031425E22Rik,
Kmt2e, Rint1, Snhg26, Abcb8, Garem2, 3110082J24Rik, Eif2b4, Snx17, Sorcs2, Tada2b, Cfap184, Man2b2, Zcchc4, Pcdh7, N4bp2, ENSMUSG00000106978, Apbb2, Rasl11b, Pdgfra, Gm42803, Srd5a3, Cep135, Igfbp7, ENSMUSG00000107232, ENSMUSG00000106282,
Utp3, Rufy3, Scarb2, Fras1, Cfap299, Enoph1, Hnrnpdl, Coq2, Rpl5, Atp5me, ENSMUSG00000118523, Chek2, Hscb, Gm42778, Alkbh2, Myo1h, Gltp, Cabp1, Pxn, Rplp0, Gcn1, Rhof, Gm38102, Cfap251, ENSMUSG00000085433,
Ogfod2, Aacs, Nipsnap2, Rfc2, Tmem270, Cldn3, Vps37d, Dtx2, Polr2j, Cux1, Pop7, 9130604C24Rik, Nyap1, Zcwpw1, Ints1, Radil, Tnrc18, Ints15, Gm42501, Lmtk2, Mtus2, Gm15721, Ubl3, B3glct, N4bp2l2,
Pds5b, ENSMUSG00000097321, Casd1, Dync1i1, Cav1, Tspan12, Gm30270, Fezf1, Nup205, Fmc1, Adck2, Mrps33, Zfp398, Spmip4, Rnf103, ENSMUSG00000079511, Ccdc142, Dctn1, Tex261, Cyp26b1, Spr, Spr-ps1, Cct7, Pradc1, Nat8f4,
Add2, Tgfa, Efcc1, Gm44210, Copg1, Iqsec1, Pdzrn3, Crbn, Irak2, Rpl32, Snora7a, Zfp637, Bms1, Necap1, Ptms, ENSMUSG00000055818, Mlf2, Ddx47, Rerg, Zbtb45, Ehd2, Bbc3, Sympk, Foxa3, Meiosin,
Ppp1r13l, Clptm1, Zfp109, Rabac1, Zfp526, Megf8, B9d2, Hnrnpul1, Ltbp4, Sertad1, Ttc9b, Zfp60, Fbl, ENSMUSG00000109015, Gmfg, Samd4b, Mrps12, Sars2, Hnrnpl, Gm44702, Yif1b, Zfp568, Clip3, Lsr, Fam187b,
Kctd15, Gys1, Ruvbl2, Kdelr1, Kcnj11, Saal1, Gabra5, Ube3a, Tars3, Sema4b, Man2a2, Rps17, Ramac, ENSMUSG00000109383, Fzd4, Tenm4, Fchsd2, Atg16l2, Clpb, Mrpl17, Swap70, Btbd10, Syt17, Thumpd1, Ubfd1,
Ears2, Sh2b1, Pagr1a, Pagr1b, Prr14, Bcl7c, Mir762, Fbxl19, Armc5, Zfp696, Chst15, Eef1akmt2, Dhx32, Fank1, Ascl2, Cd81, R74862, Fgf15, Map2k7, Gm49320, Shcbp1, Efnb2, ENSMUSG00000040467, Col4a1, Col4a2,
Upf3a, Vps36, Gm15816, Gins4, Plpp5, Fnta, Zfp703, Rnf122, Nrg1, Mfhas1, Fat1, ENSMUSG00000110409, Ccdc110, Ints10, Yjefn3, Rex1bd, Kxd1, Ccdc124, Ocel1, Ankle1, Mrpl34, Mmaa, ENSMUSG00000097174, Gab1, ENSMUSG00000109587,
Asf1b, Gm10644, Gm50464, Calr, ENSMUSG00000087685, Rnaseh2a, Neto2, Mir8109, Brd7, Bbs2, ENSMUSG00000110524, Ciapin1, Coq9, Ccdc102a, Usb1, Zfp319, Cmtm3, Nae1, Ca7, B3gnt9, Fhod1, Slc9a5, Ripor1, Ctcf, Agrp,
Gm5914, Thap11, Slc7a6, Zfp90, Nob1, Atxn1l, Phlpp2, Gm17344, Marveld3, Exosc6, Zfp1, Tmem170, Wwox, Atmin, 6430548M08Rik, Zc3h18, Piezo1, Spata2l, Def8, Rhou, Arv1, Ttc13, Sesn3, Pde4a, Keap1,
Carm1, Matcap2, Septin7, Aplp2, Tirap, Sorl1, Nectin1, A030010E16Rik, C1qtnf5, Gm20444, Cenatac, Cep164, Fdxacb1, Cfap68, Poglut3, Cul5, Gm16124, Hmg20a, Peak1, Lingo1, Man2c1, Man2c1os, Prmt2ip, Rpp25, Gm17853,
Ints14, Leo1, Tmod2, Cilk1, Elovl4, Ube3d, Tbx18, Morf4l1, Tfdp2, Pxylp1, Nck1, Stag1, Amotl2, Cpne4, Abhd14b, Abhd14a, Rbm15b, Sema3f, Inka1, ENSMUSG00000088955, Klhdc8b, Nckipsd, Uqcrc1, Mir6236, Setd2,
Trank1, Cnot10, Osbpl10, Azi2, Myrip, Usp9x, Syn1, Akap17b, Zbtb33, Stag2, Gm37564, Idh3g, Ssr4, Irak1, Mir718, Mir5132, Flna, Klhl15, Fam90a1b, Apoo, Yipf6, Rpl36a, ENSMUSG00000097797, Rrs1, Trpa1,
B3gat2, Lmbrd1, Dst, Imp4, Vma22, Fam168b, Cnnm3, Cracdl, Tsga10, Gm26805, Rev1, Creg2, ENSMUSG00000097083, Nck2, Tmeff2, Stat1, Inpp1, Dnah7a, Coq10b, ENSMUSG00000103030, Boll, ENSMUSG00000104310, Clk1, Ppil3, Nif3l1,
Cflar, Stradb, Trak2, Fzd7, Fzd5, ENSMUSG00000101387, Fn1, Apol7d, Tmbim1, Cryba2, Gm28294, Dnpep, Slc4a3, Gm28387, Wdfy1, Mrpl44, Agfg1, ENSMUSG00000093782, Spata3, 2810459M11Rik, Ecel1, Atg16l1, Agap1, Drc11, 4930434B07Rik,
Ramp1, Cops9, Capn10, Hdlbp, Septin2, Sept2, Relch, Pign, Tnfrsf11a, Dsel, Gli2, C1ql2, Nckap5, Zranb3, R3hdm1, Cd55, ENSMUSG00000085526, Lemd1, Blacat1, Dstyk, Rbbp5, 6030442K20Rik, Ppp1r15b, Gm26616, Snrpe,
Rabif, ENSMUSG00000096712, Ube2t, Tmem9, Ascl5, Nek7, Hmcn1, Edem3, 2810414N06Rik, Tor3a, Fam20b, 4930523C07Rik, ENSMUSG00000104111, Klhl20, Pigc, Gm38304, Scyl3, Pou2f1, Gm26665, Ildr2, Tomm40l, Klhdc9, Alyref2, ENSMUSG00000094668, ENSMUSG00000091993,
Rgs7, Desi2, Hnrnpu, Drc8, Smyd3, Acbd3, Gm37431, Srp9, Atf3, Pacc1, Lpgat1, ENSMUSG00000094131, Sertad4, Gm15867, ENSMUSG00000099208, Rab32, B230208H11Rik, Phactr2, Aig1, Tnfaip3, Il20ra, Pex7, Map7, Sgk1, Raet1e,
H60b, Echdc1, ENSMUSG00000110830, Rev3l, Traf3ip2os1, Slc16a10, Amd1, Mettl24, Cdc40, Mtres1, Cd24a, Crybg1, Dcbld1, Slc35f1, LOC100504180, Dnajb12, Sgpl1, Col13a1, Hk1, Stox1, Sirt1, Ado, ENSMUSG00000037747, Tfam, Col6a2,
Pofut2, Gm10941, Aire, Tektl1, Cdc34, Polrmt, Sbno2, Stk11, Midn, Tcf3, Atp8b3, Snord37, Chst11, Prdm4, Ascl4, Syn3, Bltp3b, Cfap54, Cdk17, Amdhd1, Ccdc38, Nr2c1, Plxnc1, Bbs10, Gm28592,
Glipr1l3, Lgr5, Rab3ip, ENSMUSG00000112627, Mdm2, Irak3, Gm50454, Xpot, Ppm1h, Mir8104, Ctdsp2, Tsfm, Mars1, Coq10a, Smarcc2, Mir8105, Myl6, Zc3h10, Gdf11, Bloc1s1, Gm25494, Gm12592, Morc2a, Ccdc117, Polm,
H2az2, Adcy1, Rab1a, Vps54, Ugp2, Gm12043, B3gnt2, ENSMUSG00000092626, Xpo1, Bcl11a, Rtn4, Mpg, Hbq1b, Wwc1, Ccnjl, ENSMUSG00000045877, Clint1, Cyfip2, Mgat1, Canx, Adamts2, ENSMUSG00000085564, ENSMUSG00000108218, 9530068E07Rik, Aff4,
ENSMUSG00000049427, P4ha2, Galnt10, Sap30l, 2010001A14Rik, Gemin5, Zfp692, 2810021J22Rik, Gjc2, Flcn, ENSMUSG00000087249, Flii, Tmem11, Epn2, Adprm, Sco1, Usp43, ENSMUSG00000055134, Ntn1, Pfas, 9130213A22Rik, Fxr2, Mpdu1, Mir1934, Tmem102,
Slc2a4, Bacc1, Alox12e, Med11, Mink1, Spag7, Camta2, C1qbp, Wscd1, Slc13a5, ENSMUSG00000086951, Camkk1, 4732414G09Rik, Ncbp3, Haspin, Sgsm2, Rtn4rl1, Wdr81, Rilp, Cpd, Blmh, Ssh2, Myo18a, Rab34, Crlf3,
Myo1d, Tmem132e, Heatr6, Tada2a, Lhx1os, Tbx2, 2610027K06Rik, Cltc, Rad51c, Tex14, Srsf1, Gm11508, Nme2, Nme1, Nme1-nme2, Tob1, Mycbpap, Itga3, Nxph3, Ube2z, Snx11, Sp2, Tbx21, ENSMUSG00000047988, Pcgf2,
Fbxo47, Gm11630, Med1, Igfbp4, Eif1, Hap1, Kcnh4, Plekhh3, Ezh1, Nbr1, Arl4d, Etv4, Dusp3, Hrob, Fzd2, Gjc1, Map3k14, ENSMUSG00000078635, Arhgap27, Mapt, Tanc2, Taco1, ENSMUSG00000085255, Map3k3, Limd2,
ENSMUSG00000075480, Tcam1, ENSMUSG00000059706, ENSMUSG00000086078, Axin2, Arsg, Slc16a6, Cog1, Sdk2, Nherf1, Grin2c, Ush1g, Otop2, Mif4gd, Tmem94, Rhbdf2, Cbx2, Cbx4, Endov, A930037H05Rik, Cep131, Hgs, Arl16, Mrpl12, Alyref,
Anapc11, Mafg, Cenpx, Fasn, Slc16a3, Tex19.1, ENSMUSG00000118499, Hs1bp3, Sdc1, ENSMUSG00000096940, Cimip5, Odc1, Asap2, Tspan13, Gm43517, Arhgap5, Ttc6, Fbxo33, Arid4a, 3110056K07Rik, Dhrs7, Six1, Cdc50b, Hif1a, Plekhg3,
Mir5135, Plek2, Zfyve26, Galnt16, ENSMUSG00000097801, Pcnx1, Zfp410, Gm47484, Flvcr2, Gstz1, Pomt2, Tshr, Flrt2, Ptpn21, Ccdc88c, Cpsf2, Ndufb1, Ubr7, Gm20604, Gon7, Gm28051, Prima1, Syne3, Cyp46a1, Dio3,
Mir1247, Dio3os, Atp5mj, Kif26a, Cep170b, Clba1, Cdca4, Jag2, Tedc1, D430020J02Rik, ENSMUSG00000096107, Gm48530, Gdi2, Gtpbp4, Lgals8, Zfp184, Gm11280, Abt1, Slc22a23, Gm47711, Riok1, Cage1, Snrnp48, Bloc1s5, Gm47400,
Gfod1, Dtnbp1, Nhlrc1, 4930471G24Rik, Ippk, Gm32834, Secisbp2, Drd1, 4833439L19Rik, Mxd3, Ddx46, Txndc15, Ntrk2, Isca1, ENSMUSG00000089875, Tut7, ENSMUSG00000114354, Dapk1, Zfp712, ENSMUSG00000114516, Ube2ql1, Ice1, Ahrr, Nr2f1os, Polr3g,
Mblac2, ENSMUSG00000089940, Jmy, AW495222, Hexb, Foxd1, Tnpo1, Mast4, Zswim6, ENSMUSG00000072723, Gm26661, Atxn7, Il3ra, Oxsm, Ecd, Fam149b, Mrps16, Ndst2, Kcnma1, Polr3a, Hesx1, Arhgef3, Erc2, Nt5dc2, Sema3g,
Arhgap22, Cnih1, Gm48933, Gm8353, Slc35f4, Ttc5, Zfp219, Gm49086, Tox4, Rab2b, ENSMUSG00000040840, Gjb2, Rcbtb1, Spata13, Mipep, Mipepos, Fam124a, Extl3, Clu, Dock5, Pdlim2, Bmp1, Dmtn, Fndc3a, Gpalpp1,
Nufip1, Naa16, Wbp4, Elf1, Tbc1d4, Mycbp2, Ndfip2, Abcc4, Ubac2, ENSMUSG00000102112, Tmtc4, Nalcn, Rpl37, Rai14, 4930556M19Rik, Gm5468, Myo10, Ctnnd2, Mtdh, Laptm4b, Kcns2, Rnf19a, Oxr1, 9130401M01Rik, Zhx1,
Gm29394, Arc, Zfp41, Mafa, Zc3h3, Sack1h, Dgat1, Cpsf1, Slc33a2, C030006K11Rik, Pvalb, Card10, Tomm22, ENSMUSG00000116125, Ep300, ENSMUSG00000080527, Zc3h7b, Csdc2, Pmm1, Gm20324, Samm50, Siral2, Trmu, Gm49548, Tafa5,
Selenoo, Mapk11, Alg10, Mir7648, Slc2a13, Arid2, Scaf11, Slc38a2, Ccnt1, Drc2, Fkbp11, Wnt1, Prkag1, Kcnh3, Tmprss12, Nr4a1, Gm49499, Prr13, Pcbp2, Npff, Atf7, Atp5mc2, Mir688, Copz1, Rogdi,
Carhsp1, Dexi, ENSMUSG00000076258, Snx29, Ppm1f, Rimbp3, Smpd4, ENSMUSG00000116777, Dgcr6, Parl, Abcc5, Map3k13, 1300002E11Rik, Fgf12, Fam43a, Xxylt1, Meltf, Ncbp2, Ncbp2as2, Pcyt1a, Tnk2, Heg1, Adcy5, Sema5b, Parp9,
Dtx3l, ENSMUSG00000086324, Kpna1, B4galt4, Usf3, Rmp64, Phldb2, Nit2, ENSMUSG00000097876, Crybg3, D16Ertd472e, App, Eva1c, Olig2, Rcan1, Cbr3, Hlcs, Ets2, Zdhhc14, Map3k4, 4732491K20Rik, Sod2, Chd1, Gm50433, Zfp229,
Bicdl2, 9530082P21Rik, Prss41, Ube2i, Sstr5, Pigq, Arhgdig, Ggnbp1, Bak1, Uqcc2, Lemd2, Hmga1, Gm49774, Smim29, ENSMUSG00000116884, Pacsin1, Tead3, Hnrnpm, Angptl4, Kifc1, H2-DMa, Nelfe, Skic2, Mir6973a, Flot1,
Mrps18b, Ppp1r10, Gm20447, Trim26, Gabbr1, Crisp2, Aars2, Tmem151b, Hsp90ab1, Slc29a1, Srf, Gm20517, Bysl, Med20, Frs3, Gm21981, Lrfn2, Dazl, Plcl2, Rab5a, Mpnd, Ubxn6, Plin3, Rpl36, Mllt1,
Efna5, Twsg1, Ndufv2, Washc1, Ddx11, Mtcl1, Gm49937, Lama1, ENSMUSG00000117053, Myl12a, Gm49909, Spdya, Wdr43, ENSMUSG00000117637, Lbh, Ltbp1, Qpct, Cdc42ep3, Cyp1b1, ENSMUSG00000117393, Plekhh2, Six2, Rhoq, ENSMUSG00000073367, Thoc1,
Rock1, Greb1l, Snrpd1, Kctd1, Mir187, Apc, Gm10548, Srp19, Ctnna1, Ube2d2a, ENSMUSG00000100320, Cystm1, Slc35a4, Apbb3, Hars1, Hars2, Pcdha5, Ndfip1, Dpysl3, Dtwd2, Gm16283, Snx24, Prdm6, Cep120, Gramd2b,
Grpel2, 1500015A07Rik, Nedd4l, ENSMUSG00000114210, Tubb6, Mc5r, Lipg, Adnp2, Gm50292, ENSMUSG00000117888, Gm50413, Timm21, Fbxo15, Kmt5b, Chka, ENSMUSG00000082848, Ndufs8, Ndufv1, Pitpnm1, Tmem134, Aip, ENSMUSG00000097233, Tbc1d10c, Ppp1ca, Gm50251,
Rhod, A930001C03Rik, Syt12, Lrfn4, Rbm4b, Cst6, Ccdc85b, ENSMUSG00000117966, Rela, Sipa1, Mrpl49, Fau, Gpha2, Nrxn2, Gm14965, Catsperz, Plcb3, Rcor2, Zfta, Plaat5, Nxf1, Eml3, Rom1, Myrf, Syt7,
Sdhaf2, Cpsf7, Tmem216, Tmem132a, Tmem109, Foxb2, Pcsk5, Carnmt1, Trpm3, Entrep1, Tjp2, Fxn, Vldlr, Glis3, Ermp1, Dkk1, Prkg1, Sgms1, Pank1, Htr7, Cyp26a1, Plce1, Aldh18a1, Gm27042, Tctn3,
Entpd1, Pik3ap1, Crtac1, Hps1, Slc25a28, BC037704, Entpd7, Cutc, Cox15, Scd2, Hif1an, Cnnm2, Gsto1, Sorcs3, Add3, Dusp5, Gm50394, Smc3, Gm50402, Afap1l2, Gfra1, Fam171a1, Prpf18, Camk1d, Gm13261,
Prkcq, Nebl, Bmi1, 4930447M23Rik, Msrb2, Otud1, Ehmt1, Dph7, Nrarp, Tor4a, Npdc1, Dnlz, ENSMUSG00000086779, Pmpca, Entr1, Agpat2, Col5a1, ENSMUSG00000085766, Cercam, Odf2, Ptpa, Ier5l, ENSMUSG00000050592, Prrc2b, Swi5,
Fpgs, Slc2a8, Dab2ip, Wdr38, ENSMUSG00000085755, Golga1, Scai, Wdsub1, Marchf7, Ifih1, Ttc21b, Cers6, Spc25, Hoxd9, Gm28793, Osbpl6, Itga4, Ddb2, ENSMUSG00000075036, Dgkz, Trp53i11, Tspan18, Api5, Cstf3, Qser1,
Rasgrp1, Bahd1, Rpusd2, Rhov, Gm14207, Tyro3, Pdia3, Catsper2, Frmd5, ENSMUSG00000081219, Dut, Kcnip3, Mertk, Sirpa, Ebf4, Adissp, ENSMUSG00000087405, Spef1, Cdc25b, Pank2, Bmp2, Mkks, Slx4ip, Gm56450, Tasp1,
Bfsp1, Slc24a3, Pax1dt, Gzf1, Abhd12, Fam110a, Trib3, Sox12, Dusp15, Pdrg1, Pofut1, Plagl2, Itch, Ggt7, Gm25129, Slc32a1, Gm14204, Gm14205, Ppp1r16b, Sack1d, Lpin3, Gm16751, Fitm2, ENSMUSG00000053353, Pkig,
Sys1, Gm14302, Gm20458, Zfp335, Zfp335os, Cdh22, Slc13a3, Stau1, ENSMUSG00000083661, Ube2v1, ENSMUSG00000087648, Mocs3, Dpm1, ENSMUSG00000093752, ENSMUSG00000080415, Pfdn4, Gm16796, Ctcfl, ENSMUSG00000087382, Gnasas1, Adrm1, Mir124a-3, ENSMUSG00000098051, Zfp512b, Rbis,
Ca13, Armc1, Ghsr, Fndc3b, Egfem1, Mynn, Gpr160, Usp13, Ccna2, Elf2, Mgarp, Wwtr1, Tiparp, 4931440P22Rik, 1110032F04Rik, Gm17641, Etfdh, 4930579G24Rik, Pdgfc, Prss48, Lrrc71, Mettl25b, Isg20l2, Bcan, Mef2d,
Mex3a, Lamtor2, Arhgef2, Khdc4, Gm43714, Msto1, Rusc1, Pklr, Thbs3, Rab13, Npr1, Ilf2, S100a6, Cdc42se1, Mllt11, Cers2, ENSMUSG00000093424, Nudt17, Chd1l, Gm43075, Zfp697, Lrig2, ENSMUSG00000105659, St7l, Capza1,
Cttnbp2nl, Ddx20, Gstm6, ENSMUSG00000089664, Atxn7l2, Elapor1, Gm43435, Extl2, Slc30a7, Slc44a3, A530020G20Rik, Camk2d, Ap1ar, Gm43653, Ppa2, Gm43254, Mir1895, ENSMUSG00000097911, Trmt10a, Mttp, Pdlim5, Gbp3, Selenof, Hs2st1, ENSMUSG00000105698,
Zzz3, Tox, Cibar1, Cpne3, Nkain3, Pnisr, Bach2, Ankrd6, Nfx1, Fam219a, Dnai1, Sigmar1, Tln1, Creb3, Glipr2, Rnf38, Tdrd7, Foxe1, Anp32b, Tbc1d2, Nr4a3, Lexis1, Elp1, Abitram, Pakap,
Ttc39b, Psip1, Bnc2, Acer2, ENSMUSG00000073809, Gm13286, ENSMUSG00000086074, Cdkn2b, Elavl2, Patj, Alg6, Mier1, Dnai4, Acot11, Dmrta2, ENSMUSG00000085256, Elavl4, Foxd2, Foxd2os, Stil, Atpaf1, Gpbp1l1, ENSMUSG00000095676, Rnf220, ENSMUSG00000087228,
B4galt2, Gm12841, Elovl1, Slc2a1, P3h1, AU022252, Ppt1, Inpp5b, Mtf1, 2610028E06Rik, Stk40, Trappc3, Col8a2, Dlgap3, Smim12, Hpca, Hdac1, Txlna, Ptp4a2, Nkain1, Ptpru, Snora73a, Snhg3, Map3k6, Tent5b,
Rcan3, Pithd1, ENSMUSG00000059291, Hp1bp3, Otud3, Capzb, Akr7a5, Slc66a1, Dnajc16, Tnfrsf1b, Disp3, Ubiad1, Gm23303, Ciroz, Kif1b, Gm23405, Per3, Zbtb48, Nol9, Tas1r1, Plekhg5, Espn, Plch2, Mxra8os, Acap3,
Pusl1, Sdf4, B3galt6, Gatad1, Mterf1a, Abcb4, Sema3d, Agap3, ENSMUSG00000104190, Gbx1, Nub1, Prkag2, Ube3c, Khk, Gm9924, ENSMUSG00000101678, Gtf3c2, Fosl2, Ywhah, Uvssa, Fam53a, ENSMUSG00000097271, Tmem129, Tacc3, Nicol1,
Slc75a1, Nop14, Grk4, Adra2c, 4930478P22Rik, Bloc1s4, Gm43701, Wfs1, Klf3, Shisa3, ENSMUSG00000106947, Slain2, ENSMUSG00000052154, Cwh43, Kit, Adgrl3, Naaa, Ccng2, Wdfy3, ENSMUSG00000106492, Pcgf3, Pgam5, Galnt9, Ddx51, Noc4l,
Ep400, Gm15559, Ficd, Coro1c, Fam222a, Tchp, Pop5, Rfc5, ENSMUSG00000086075, Ksr2, Spring1, Rnft2, Gm43782, Lhx5, Lhx5as1, Rasal1, Pptc7, Arpc3, P2rx4, Gm44574, Morn3, Pitpnm2, Cdk2ap1, Ncor2, Dhx37,
Tmem248, Gm6598, Auts2, Clip2, Gm42884, Limk1, Mlxipl, Fzd9, Hip1, Rhbdd2, Tmem120a, Lrwd1, Alkbh4, Prkrip1, Sh2b2, Fis1, Sap25, Zscan21, Zfp68, Gm42815, Mrm2, Nudt1, ENSMUSG00000097559, Actb, Zfp316,
BC030343, Usp42, Nptx2, Rnf6, Wasf3, Cdx2, Rfc3, Gm42642, Ica1, Tmem168, Met, St7, ENSMUSG00000098525, ENSMUSG00000098567, ENSMUSG00000098874, Cped1, Fam3c, Gpr37, Arf5, Lrrc4, Impdh1, 1700012C14Rik, Copg2, ENSMUSG00000085321, Cyren,
Dennd2a, Dennd11, Casp2, Zfp786, Zfp783, Zfp777, ENSMUSG00000092928, Gm7932, Fam221a, Pals2, Cycs, 5430402O13Rik, Hoxa5, Hoxa10, Plekha8, Mindy4, Avl9, Vopp1, Rmnd5a, Vamp5, Tcf7l1, Eva1a, Aup1, Htra2, Bola3,
Zfp638, Sfxn5, Tprkb, Nat8f1, Rab43, Plxna1, Cfap100, Gm44002, ENSMUSG00000045095, Eogt, Gm44065, Rybp, Gxylt2, Ppp4r2, Setmar, Gm23244, Jagn1, Gm44206, Adipor2, Pex5, Lpcat3, Lrrc23, Spsb2, P3h3, Chd4,
Mir7045, Mrpl51, Ncapd2, ENSMUSG00000056771, Mansc1, Borcs5, Plekha5, Aebp2, Pyroxd1, Abcc9, Bcat1, Gm43909, Itpr2, Zfp418, Zscan18, ENSMUSG00000109594, Npas1, Strn4, Fkrp, ENSMUSG00000108807, Rsph6a, Fbxo46, Opa3, Mark4, Nectin2,
Gm44658, Tgfb1, Rab4b, Coq8b, Prx, ENSMUSG00000087371, Zfp59, Eid2b, Plekhg2, Pak4, 2200002D01Rik, Spint2, Capns1, Gm29439, Usf2, Gm17077, Fxyd7, Cebpa, Gm45091, Plekhf1, 1700028J19Rik, 2410002F23Rik, Gm28496, Pold1, Fuz,
Kcna7, Lmtk3, Grin2d, Odad1, Nomo1, Myod1, Ldha, Prmt3, Gabrg3, Gm9962, Gm27252, Fan1, Entrep2, Chsy1, Lrrk1, Asb7, Lins1, Synm, Gm45102, Slco3a1, Det1, ENSMUSG00000108791, ENSMUSG00000108616, Mesp1, Hddc3,
Cpeb1, Whamm, Hdgfl3, Nox4, Ccdc90b, Ankrd42, Gm37008, Ddias, Prcp, Capn5, ENSMUSG00000097749, Gdpd5, ENSMUSG00000097974, Arhgef17, Inppl1, Dnhd1, Akip1, Tmem41b, Rnf141, Eif4g2, Cyp2r1, 1110004F10Rik, ENSMUSG00000087621, Eef2k, Polr3e,
Hs3st2, Rbbp6, ENSMUSG00000108452, Tufm, Atxn2l, Mir7059, Bola2, Slx1b, Aldoa, Hsd3b7, Stx1b, Vkorc1, Nsmce4a, Plekha1, ENSMUSG00000086108, Pstk, Gm10584, Oat, Insyn2a, Tcerg1l, Cracr2b, Mrpl23, Tspan32os, Mrgpre, Dhcr7,
Trappc5, Gm45231, 9530052E02Rik, Cul4a, Pcid2, Cdc16, Mcph1, 2610005L07Rik, Fgfr1, Ash2l, Eif4ebp1, Ppp2cb, Cldn23, Vegfc, Aadat, Sh3rf1, Zfp869, Zfp866, Atp13a1, Gatad2a, Homer3, Upf1, Crtc1, Gm3336, Rpl18a,
Myo9b, Haus8, Colgalt1, Zfp882, ENSMUSG00000083922, Med26, Hmgxb4, Mcm5, Inpp4b, Rnf150, Adgrl1, Samd1, Syce2, Mast1, Hook2, Best2, Dhps, Cnep1r1, Adcy7, Gm6658, Aktip, Gm45290, Irx6, Slc6a2, Cpne2,
Polr2c, Csnk2a2, Got2, Cklf, Dync1li2, ENSMUSG00000110630, Tradd, Fbxl8, Matcap1, ENSMUSG00000110611, Tmem208, Fbxl9, Plekhg4, Lrrc36, Nrn1l, Dpep3, Dpep2, Has3, Cog8, Nip7, Nfat5, Psmd7, Zfp821, Rfwd3, Znrf1,
Bcar1, Tmem231, Adat1, Kars1, Terf2ip, Gan, Necab2, Gse1, Slc7a5, ENSMUSG00000074052, Zfp469, Cbfa2t3, Chmp1a, Spata33, ENSMUSG00000097637, Mc1r, Ccsap, Taf5l, Kcnk1, Pard3, Birc2, Smco4, Zfp558, Olfm2, Icam4,
Swsap1, Epor, ENSMUSG00000111856, Zfp809, Vps26b, Opcml, Snx19, ENSMUSG00000111109, Adamts15, Zbtb44, ENSMUSG00000111673, Gm31408, Barx2, Robo3, Gramd1b, Clmp, Mir100hg, Grik4, Oaf, Usp2, Nlrx1, H2ax, ENSMUSG00000105072, Gm48853, Ube4a,
Pcsk7, Rnf214, 4930448E22Rik, Cadm1, Sik2, Skic8, Imp3, Fam219b, ENSMUSG00000097445, Scamp2, Ulk3, Csk, Pkm, Tle3, Coro2b, Aagab, Iqch, Smad6, Map2k1, Dennd4a, ENSMUSG00000095738, Kbtbd13, Dapk2, Tpm1, Rora,
Gm47268, Aldh1a2, Myzap, Gm27255, Nedd4, Prtg, Myo5a, Htr1b, Dop1a, Mrap2, Tmed3, 4930524O08Rik, Gm37477, U2surp, Gm28424, Pcolce2, Gm16127, Trpc1, Spsb4, Clstn2, Slc35g2, Nphp3, Gm33054, Dock3, ENSMUSG00000092963,
Tmem115, Gnai2, Amigo3, Usp4, Ndufaf3, ENSMUSG00000103103, Dalrd3, Slc26a6, Dhx30, Elp6, Scap, Mir8107, Prss50, Cmtm6, Itga9, Acaa1b, Oxsr1, Xylb, Exog, 4930516B21Rik, Csrnp1, ENSMUSG00000111639, Vipr1, Lyzl4, Nktr,
Abhd5, Usp27x, Gm14379, Slc35a2, Cask, Jade3, Cdk16, Slc25a5, Bcorl1, Firre, Mcf2, Tmem185a, Slc6a8, Bcap31, Abcd1, L1cam, Prkx, Ophn1, Dlg3, Zmym3, Atp7a, Chmp1b2, Tent5d, Rps6ka3, Bclaf3,
Map3k15, Adgrg2, Ap1s2, Pir, Gm7341, Xkr4, Mrpl15, Lypla1, Gm37988, Tcea1, Rgs20, Atp6v1h, Rb1cc1, ENSMUSG00000090031, Alkal1, ENSMUSG00000102706, Gm37489, Pcmtd1, Sntg1, Mybl1, Vcpip1, Gm39590, Snhg6, Arfgef1, Prex2,
A830018L16Rik, Ncoa2, Lactb2, Eya1, Kcnb2, Terf1, Rpl7, Stau2, Ube2w, Gm38342, Eloc, D030040B21Rik, Tmem70, Jph1, Gm45784, Gm28756, Tfap2b, Tmem14a, ENSMUSG00000102766, Ogfrl1, Smap1, Sdhaf4, ENSMUSG00000102495, Fam135a, Gm37580,
ENSMUSG00000101180, Phf3, Ptp4a1, Rab23, Bag2, Zfp451, Bend6, Ptpn18, Amer3, ENSMUSG00000045815, Arhgef4, Smim39, Plekhb2, Hs6st1, Uggt1, Kansl3, Cnnm4, Fam178b, Cox5b, Actr1b, Tmem131, Inpp4a, ENSMUSG00000102231, Unc50, Coa5,
Gm43213, 4930594C11Rik, Chst10, Rpl31, Tbc1d8, Cnot11, Rnf149, Map4k4, Il1r1, Il18r1, Slc9a2, Pou3f3, ENSMUSG00000060424, Gm20646, Mrps9, Gpr45, ENSMUSG00000041878, Tgfbrap1, Fhl2, Ecrg4, Uxs1, ENSMUSG00000101395, Tpp2, Tex30, Ercc5,
Gulp1, Wdr75, Slc40a1, Slc39a10, Cavin2, Nabp1, Myo1b, Gm31812, Gls, Nab1, Mfsd6, Akap19, Ormdl1, Pms1, Gm28778, Hecw2, Ccdc150, Gtf3c3, Pgap1, Ankrd44, Sf3b1, Hspd1, Hspe1, Mob4, Plcl1,
Satb2, ENSMUSG00000087022, 1700066M21Rik, 4930558J18Rik, Maip1, Tyw5, Spats2l, Sgo2a, Aox3, Bzw1, Orc2, Gm15834, Ndufb3, Hycc2, Gm20257, Casp8, Gm25502, Tmem237, ENSMUSG00000097573, Als2, Sumo1, Nop58, Bmpr2, Fam117b, Ica1l,
Wdr12, Nbeal1, Cyp20a1, Abi2, Raph1, Ino80d, Ino80dos, ENSMUSG00000081643, Adam23, Klf7, Creb1, Ccnyl1, 2810408I11Rik, Plekhm3, Pikfyve, Pth2r, Unc80, Rpe, Kansl1l, Acadl, Lancl1, Ikzf2, Spag16, Bard1, Atic,
ENSMUSG00000093843, Tmem169, Pecr, Xrcc5, Igfbp2, Tns1, Arpc2, Aamp, Pnkd, Catip, Ctdsp1, Cnot9, Usp37, Zfp142, Bcs1l, ENSMUSG00000093155, Rnf25, Stk36, Prkag3, Cdk5r2, Ihh, Ankzf1, Atg9a, Dnajb2, Ptprn,
Des, Speg, Chpf, Tmem198, Obsl1, Inha, Rnf228, Sgpp2, Farsb, Acsl3, Utp14b, Serpine2, Cul3, Mff, ENSMUSG00000097564, Gm47955, Gm47959, Pid1, Dner, Mir5126, Trip12, Fbxo36, ENSMUSG00000094834, Armc9, Nucleolin,
ENSMUSG00000073627, Dis3l2, Eif4e2, Gigyf2, Ngef, Dgkd, Gm19582, Usp40, Dnajb3, Arl4c, Sh3bp4, Ackr3, Cops8, Lrrfip1, Ube2f, Espnl, Gm17090, Erfe, Ilkap, Per2, Ift54, Asb1, Twist2, Hdac4, Ndufa10,
Gpc1, Mir149, ENSMUSG00000101995, Kif1a, Sned1, Mterf4, Gm28535, Pask, Ppp1r7, Farp2, Stk25, Gm28536, Bok, Thap4, Atg4b, Dtymk, D2hgdh, Fam174a, Slco4c1, Panct2, Macir, Gm53038, Gin1, Ppip5k2, Pam
